Organism: Homo sapiens
Source: DSigDB
Evidence: text mining of abstracts

Genes named with it (16):
- ADRB1 (adrenoceptor beta 1): PMID 21599570, 22760495, 20643254, 21395649, 21516734
- BCL2 (BCL2 apoptosis regulator): PMID 21624291, 24130379, 23481492, 22000973, 23911439, 23740383
- SLC25A20 (solute carrier family 25 member 20): PMID 23237208, 20571219, 20626758, 23308166, 21076021
- ACE (angiotensin I converting enzyme): PMID 22385938, 21764469, 21519151, 23107894, 20883227, 24450223
- INS (insulin): PMID 21829007, 21999413, 20500877, 20810049, 21733336, 22647787
- RYR1 (ryanodine receptor 1): PMID 22982970, 22982970, 21743453, 21924056, 21924056, 24124794
- SHBG (sex hormone binding globulin): PMID 21045724, 24100693, 24798657, 21679007, 23162895
- CASP3 (caspase 3): PMID 20719722, 24012798, 22739507, 21044617, 22852848, 20452068
- PLXNA3 (plexin A3): PMID 22048841, 22855557, 21129714, 20047541, 22493613, 21180027
- CYP2C8 (cytochrome P450 family 2 subfamily C member 8): PMID 24673480, 21599570, 20686235, 20643254, 22132944, 22132944
- IL10 (interleukin 10): PMID 20017808, 23018486, 20938210, 24072434, 23843954
- DSC2 (desmocollin 2): PMID 21589768, 23328872, 23960773, 23937559, 23688467, 24705456
- IL6 (interleukin 6): PMID 23333383, 23558872, 24225056, 22761780, 24431648, 20592661
- AGT (angiotensinogen): PMID 21047287, 22760495, 20037487, 23162895, 21166975, 22281695
- TNF (tumor necrosis factor): PMID 20017808, 23558872, 23558872, 19333555, 19333555, 23481492
- EDN1 (endothelin 1): PMID 22700888, 20001392, 20001392, 21499710, 23558872, 23558872

Compound: Carvedilol phosphate
